# STARD7

Organism: Homo sapiens
Source: Enrichr library BioPlex 2017
Set type: proteins that physically interact with the named protein or belong to its complex
Resource: http://bioplex.hms.harvard.edu/

Genes (10):
DOHH, CCDC91, KHDC4, PIGM, TLE3, NAT2, AGFG2, TLE5, PRKCA, GLTP
